procollagen-proline dioxygenase activity (GO:0019798)
Danio rerio, FishEnrichr library GO Molecular Function 2018

Set type: genes annotated to a Gene Ontology molecular function

Genes (10):
- p3h1 (prolyl 3-hydroxylase 1)
- p3h2 (prolyl 3-hydroxylase 2)
- p3h3 (prolyl 3-hydroxylase 3)
- p4ha1a (prolyl 4-hydroxylase, alpha polypeptide I a)
- p4ha1b (prolyl 4-hydroxylase, alpha polypeptide I b)
- p4ha2 (procollagen-proline, 2-oxoglutarate 4-dioxygenase (proline 4-hydroxylase), alpha polypeptide 2)
- p4ha3 (prolyl 4-hydroxylase, alpha polypeptide III)
- p4htma (prolyl 4-hydroxylase, transmembrane a)
- p4htmb (prolyl 4-hydroxylase, transmembrane b)
- zgc:152670 (zgc:152670)
